GO term: mitochondrion organization
Species: Aspergillus nidulans FGSC A4
Database: Gene Ontology annotations
Description: A process that is carried out at the cellular level which results in the assembly, arrangement of constituent parts, or disassembly of a mitochondrion; includes mitochondrial morphogenesis and distribution, and replication of the mitochondrial genome as well as synthesis of new mitochondrial components.
Identifier: GO:0007005
Synonyms: mitochondria organization; mitochondrial biogenesis; mitochondrial organization; mitochondrion biogenesis; mitochondrion organisation
Parent terms: is a organelle organization
Child terms with annotated genes: mitochondrial fission (6); mitochondrial membrane organization (37); mitochondrial fusion (4); apoptotic mitochondrial changes (4); mitochondrial respiratory chain complex assembly (43); mitochondrial respirasome assembly (1)
Aspect: biological process
Evidence codes: IBA biological aspect of ancestor; IEA electronic annotation

Genes annotated directly: involved in, IBA (7):
- ANIA_01287 (protein stoB)
- ANIA_05588 (i-AAA protease YME1)
- ANIA_06073 (prohibitin subunit PHB2)
- ANIA_09405 (MCP1 family protein)
- ANIA_10498 (putative translation regulator (Cya5))
- ANIA_11022 (pentatricopeptide repeat protein)
- hsp60 (chaperone ATPase hsp60)

Genes annotated directly: involved in, IBA; IEA (9):
- ANIA_00848 (misato family protein)
- ANIA_04386 (ABC1 kinase family protein)
- ANIA_04755 (coiled-coil-helix-coiled-coil-helix domain-containing protein)
- ANIA_05579 (membrane morphogenesis protein VPS13)
- ANIA_05786 (mitochondrial distribution and morphology protein)
- gem1 (ERMES complex Ca(2+)-binding regulatory GTPase GEM1)
- mdm34
- phb1 (prohibitin subunit PHB1)
- pim1

Genes annotated directly: involved in, IEA (7):
ANIA_01093 ANIA_08874 mmm1 hulA mdmB mdm12 clu1

Further genes annotated to more specific terms (80):
ANIA_06375, ANIA_08229, ANIA_01230, ANIA_06897, MZM1, ANIA_04633, ANIA_03803, ANIA_08793, rcf1, ANIA_03375, ANIA_00403, ANIA_01912, tim10, ANIA_04492, ANIA_01149, ANIA_11175, sar1, ANIA_05008, ANIA_08248, ANIA_11136, cox23, ANIA_10453, ANIA_04164, ANIA_00043, ANIA_04508,
she9, fis1, sam50, ANIA_04863, ANIA_04307, ANIA_03131, ANIA_00657, ANIA_06397, ANIA_08179, ANIA_04918, ANIA_05813, ANIA_06041, ANIA_01105, ANIA_01347, ANIA_07549, tom40, ANIA_08059, tom70, cox5b, ANIA_04753, ANIA_09315, cox16, ANIA_10178, ANIA_08525, ANIA_01066,
ANIA_10828, cbp4, ANIA_10717, aim24, ANIA_04842, ANIA_10569, ANIA_06593, ANIA_04388, ANIA_10525, ANIA_11304, ANIA_07525, ANIA_00394, ANIA_02991, ANIA_07042, atp23, ANIA_01936, ANIA_06297, ANIA_03068, ANIA_04300, ANIA_09062, mic60, AN2103, ANIA_10609, tim13, ANIA_09065,
ANIA_05724, ANIA_07497, mdv1, ANIA_03758, ANIA_00559
